Factor: lin-53 (putative histone-binding protein lin-53)
Organism: Caenorhabditis elegans
Source: ChIP-Atlas target genes
Method: ChIP-seq peaks within 1 kb of the transcription start site, averaged over public experiments; at most 1,000 genes are listed

Genes ranked by mean peak score (1000):
ppfr-2, D2092.10, C55C3.8, T26E3.4, npp-19, rpl-35, sec-61.G, F32D8.7, F32D8.13, spot-1, B0361.11, tasp-1, rnf-113, K01G5.10, supr-1, dnj-28, prx-19, spcs-3, K12H4.6, K12H4.5, K12H4.3, C26H9A.3, Y39B6A.43, ints-5, daf-15,
nssp-45, fipr-17, Y48A6B.3, snr-6, Y49E10.16, Y41E3.1, set-21, rpl-7A, ppm-1.D, frpr-14, Y54F10BM.13, K07E8.7, tra-3, dld-1, nspg-9, Y32H12A.8, W03A5.2, frm-5.2, rps-15A, polh-1, F53A3.7, nbet-1, Y59E9AL.36, eelo-2, exo-1,
elb-1, Y41C4A.9, Y41C4A.11, ZK418.5, ric-19, pmlr-1, C32E8.4, sec-61.A, rps-18, ego-2, Y53H1C.3, W04B5.5, W04B5.3, lep-2, M70.5, fbxa-90, efl-1, utp-20, san-1, ZC328.5, T10E9.8, T10E9.2, wht-3, har-1, C45G9.2,
C45G9.11, mif-3, mboa-6, F13G3.10, sec-12, K02B12.2, Y53F4B.9, Y53F4B.11, Y53C12A.6, pola-1, Y47D3A.1, kle-2, F28C1.1, C54D10.10, C29E4.12, rbg-2, eef-2, clsp-1, abhd-11.2, T22C1.12, nsph-1.2, hel-1, C26D10.4, isy-1, mes-2,
hyls-1, hpo-9, tba-2, C47B2.2, ska-3, rps-12, rbd-1, T23F6.3, ash-2, nosr-1, rcat-1, Y8A9A.2, ttc-37, rps-24, T07A9.14, kin-19, bag-1, F40F8.11, vps-22, C27F2.9, F48A11.4, Y53C12A.3, lem-3, K07A1.17, pfs-2,
agl-1, cdc-48.1, C06A1.6, spd-5, npp-6, Y62F5A.12, vps-51, lin-35, ttc-7, mrpl-47, ddp-1, snx-13, snr-1, cpsf-1, rps-28, Y41D4B.4, vig-1, Y66D12A.10, exos-2, hsp-60, Y22D7AL.10, rif-1.1, F11E6.10, nduf-11, rnf-1,
ints-1, Y55F3BR.1, sas-6, pqn-80, Y45F10D.7, zip-4, nol-58, slc-36.4, teg-1, mcm-10, gcn-1, fbxl-2, rab-7, phb-2, mex-1, W03C9.5, rpl-3, dbt-1, knl-1, C02F5.2, C02F5.10, srpa-68, srh-16, Y57G11C.8, nrde-4,
Y45G12C.16, C13B7.6, Y38E10A.33, Y38E10A.24, Y38E10A.22, rsl-24D1, lin-36, F13H8.2, rec-1, pif-1, knl-2, F36A2.7, mec-6, E01B7.2, C06H5.8, srr-10, clic-1, H35B03.2, rcq-5, his-69, rcor-1, mek-5, Y80D4G.2, H14E04.2, C37A2.8,
rsp-4, ndx-6, imb-3, snf-6, Y71H2AM.3, mtg-1, cmtr-2, Y17G7B.18, vps-28, abcf-2, T27E9.2, let-858, gex-3, mdh-2, F20H11.4, K07C5.3, K07C5.13, sup-35, Y48A6C.4, rpl-18A, cyc-2.1, Y17G9B.5, rpl-15, K11H12.8, K11H12.1,
ufd-3, C05C10.5, npp-5, F07A11.4, rpl-12, lin-54, Y41D4A.6, Y41D4A.4, sld-2, larp-5, fan-1, citk-1, spat-1, rpl-5, col-38, F57C2.5, ZK829.7, F59A6.11, cdl-1, trpp-10, nep-26, mdt-22, clpp-1, Y71G12A.4, spas-1,
sti-1, prp-19, emb-1, K10D2.5, F02E9.3, F02E9.1, sri-5, rsr-1, chaf-2, Y71G12B.30, rab-18, par-2, kbp-4, wdr-46, rps-16, mut-15, kbp-1, fib-1, cra-1, K04C2.8, trf-2, clec-9, gtbp-1, glt-3, K08F4.3,
rae-1, emb-5, acy-1, spg-7, gmn-1, Y75B8A.19, Y75B8A.18, ubql-1, pdi-3, iff-2, F54C9.14, W03H9.2, rpl-6, rps-3A, ifet-1, trm-2A, fmo-5, rpl-22, ify-1, mafr-1, eel-1, cyn-10, rft-2, taf-6.2, Y37E11AL.3,
F53H1.4, ddx-46, Y65A5A.2, Y62E10A.3, tbck-1, fbxb-88, lam-1, W03F8.4, K08F11.1, ubc-7, usp-46, snr-2, lpd-2, let-611, cebp-2, W08E3.4, smg-8, rfc-4, eef-1A.1, aipl-1, ptpn-22, vps-39, ubc-18, eif-3.C, R01H2.8,
rpl-41.2, rpl-41.1, gnrr-1, nol-6, Y51H7C.3, cox-5A, mrpl-55, npp-12, T23H2.3, cgh-1, C07H6.9, sap-140, C03H5.5, C03H5.3, B0250.5, F39E9.14, zhit-1, ufd-2, cku-80, R07E5.7, pph-4.2, tag-281, tag-280, tomm-20, Y59C2A.2,
C33C12.10, pcmd-1, dhhc-7, spcs-2, mrg-1, stc-1, icd-2, F54C9.3, set-17, T21B10.4, klp-18, cogc-2, mppb-1, fem-3, rde-2, pfd-6, cox-6B, nduc-2, Y71H2AM.20, F56A8.3, ttll-4, acl-6, F08F3.8, rps-15, F36A2.9,
app-1, mrpl-44, T07F10.3, mccc-2, rpl-37A, bop-1, slr-2, rpa-2, Y59A8B.12, T10B5.3, pbs-3, pash-1, imp-2, enpl-1, mcm-2, K07B1.7, Y46E12BL.2, rpl-10a, Y71F9AL.9, pafo-1, cdt-1, rsa-2, pig-1, pak-2, C45B11.9,
C45B11.8, wwp-1, mrps-16, ilcr-2, mtx-1, dnj-12, ZK795.3, ZK795.2, rpl-28, mrpl-49, nrde-2, atad-3, cav-2, micu-3, npp-22, F26G1.1, ppm-1.A, pod-2, W09B6.4, lpd-3, Y54G11A.2, C34C12.8, cap-1, D2024.5, D2024.4,
pri-2, pfd-5, exos-9, clec-223, W02D9.2, smu-1, efr-3, K08F9.4, K08F9.1, mog-3, his-37, C50F4.6, rab-19, Y62E10A.23, Y62E10A.20, hcp-1, div-1, cor-1, rps-20, ekl-4, sod-1, cmtr-1, rpc-1, mai-2, Y47H10A.4,
T14B4.3, C42D4.18, mys-1, VC5.2, orc-5, cyb-1, rpl-14, lsy-2, his-24, C55A6.10, C55A6.1, ima-3, cct-6, alh-9, hex-3, fbxb-85, chmp-7, tmie-1, cyn-3, ccdc-47, ubc-6, aka-1, strm-1, cic-1, slc-25A32,
gei-14, xrep-4, cey-2, mdf-1, Y94H6A.3, mrps-7, Y57G11C.3, allo-1, R102.11, M162.15, coh-3, bmk-1, sop-3, rpb-8, rars-1, mrpl-28, fcd-2, tba-1, pdi-6, cox-5B, Y92H12BR.3, Y92H12BR.2, exos-8, spdl-1, snpc-1.1,
snrp-3, C55A6.7, pabp-2, marc-3, acl-2, vps-72, C17E4.11, spin-4, rsp-3, mcm-7, hpo-18, zfyv-19, rpl-13A, lias-1, nra-2, lin-53, W02D3.4, W02D3.13, figl-1, sluh-7, F10E7.5, hrpu-2, rps-27A, dock-11, F22G12.4,
rpb-11, W01G7.4, mrt-2, orc-1, lpd-6, dscc-1, dhs-11, czw-1, F20D12.12, enee-1, suds-3, rmh-2, mog-4, mig-5, cct-1, C09E7.7, sas-5, piit-1, gcn-2, Y81G3A.1, num-1, R04F11.5, R04F11.2, cdgs-1, ahsa-1,
C01G10.7, uri-1, mdt-18, sre-47, rps-27, picd-1, rpl-19, tim-1, Y75B8A.23, puf-9, atat-2, mdt-26, ift-43, fut-3, C26B2.7, pqn-70, npp-18, set-16, drr-2, ceh-92, Y66D12A.6, F33H2.8, F33H2.3, isw-1, ZK1248.17,
Y50D4C.5, W09C5.12, H41C03.3, C37A5.7, rpl-11.2, zfr-1, ears-2, Y20F4.4, uncp-18, rha-2, mak-2, wrb-1, klp-13, eif-3.I, abtm-1, penr-1, ncbp-2, F26A3.1, wrt-5, pcn-1, pqn-21, dpl-1, cye-1, npp-1, eef-1G,
ctf-4, cyb-3, T06E6.1, T02E1.2, sars-2, rpl-35A, fbxa-75, farl-11, W03B1.9, pdhk-2, bmy-1, Y48G10A.2, F09E5.11, lrpr-1, sut-6, B0511.19, smc-4, F44E2.9, F44E2.8, F35G12.7, mel-32, T14B4.9, pbs-7, F39H11.1, Y50D4A.6,
thum-1, rps-3, R05H5.3, sna-3, prcc-1, C39E9.12, pgap-1, ima-1, dvc-1, npp-8, nefr-1, sep-1, mix-1, atx-2, R06F6.12, ecps-1, lem-4, dnj-23, Y55F3BR.11, T24H10.4, smo-1, nsf-1, adr-1, K12C11.7, F56D2.2,
zwl-1, vps-33.1, ubq-2, sdz-1, frg-1, dot-1.1, ZK1010.2, F57C9.4, mars-1, F58B3.6, C53C11.4, B0511.11, mrpl-2, mcm-4, Y39G10AR.32, B0546.4, tir-1, pqbp-1.1, dnsn-1, K05C4.7, C24H12.4, nhr-142, ima-2, F44E7.9, sqd-1,
smc-5, dnj-9, stip-1, smr-1, C07E3.9, unc-85, tiar-1, npp-9, golg-4, F59A2.5, lelo-4, C18A3.10, rom-4, haf-3, F57A10.2, top-2, npp-3, tbcd-1, pas-5, rnf-121, C16C10.4, sqv-6, rps-19, rpl-30, pab-1,
mtm-9, hsr-9, daz-1, Y50D4C.6, ZC204.13, pars-2, mcm-3AP, vars-1, spop-1, pqn-20, rplp-2.1, etfm-1, ttb-1, thoc-5, cct-8, Y55F3AR.2, lbp-4, fzy-1, F12A10.8, Y25C1A.8, mcrs-1, atp-1, ZK1053.2, pqn-59, orc-3,
rps-23, dpm-3, Y48G1C.8, tost-1, arx-6, F53E10.6, srh-246, Y20F4.8, his-68, his-67, alg-5, glr-6, rme-8, W02H5.2, W02H5.19, W02H5.11, pbs-1, K08D12.3, trap-3, sec-61.B, edc-4, ttc-4, cdc-14, C17G10.13, C17G10.1,
wdfy-2, set-18, C24F3.2, nmy-2, T22C1.1, F22D6.9, F22D6.8, rsp-6, C33H5.13, rfp-1, lsy-13, gtsf-1, Y87G2A.18, Y87G2A.1, R05D3.8, mrpl-58, F09E5.8, T26A8.4, pdtf-1, ndk-1, cert-1, mrpl-45, mbf-1, Y73B3A.4, Y119D3B.12,
nse-4, tre-1, sec-24.1, rtcb-1, rps-21, pptr-2, pdr-1, mdt-29, dad-1, cyk-4, brc-1, acs-19, wdr-12, mff-2, pigm-1, ben-1, B0491.6, mrpl-15, atm-1, syf-3, F56C11.3, gldr-2, eif-3.B, R02F2.7, R02F2.4,
K02F3.2, ndc-80, col-2, rpb-6, dohh-1, R07E4.5, R07E4.3, srt-28, C24B9.3, hmgs-1, F25B4.4, tsfm-1, capg-2, T26C5.3, rskn-2, cpf-2, C54G4.7, tag-267, tag-266, W04A8.6, ruvb-1, ile-1, attf-2, F09G2.2, his-60,
his-59, lem-2, nurf-1, kbp-3, rpl-4, col-72, B0041.8, txdc-9, popl-1, mrps-17, hpo-29, eif-3.E, dhhc-4, ZK757.1, B0511.17, ubr-4, ssb-1, npl-4.1, rpt-1, srp-7, rmif-2, Y104H12D.2, egas-1, nasp-2, spn-4,
spe-39, mtss-1, mig-22, hut-1, rpl-34, ppm-1.H, pri-1, fld-1, dnj-29, ndua-2, F58A4.6, nmad-1, hach-1, Y51B9A.5, madf-8, gsr-1, unc-59, his-6, his-5, W09C5.1, hsp-4, pqn-51, iff-1, K11D12.14, F13H8.8,
rpl-36A, nuo-1, nbs-1, C09H10.4, set-25, lin-9, crt-1, btf-1, swp-1, rpl-23, F44E7.4, usp-3, rps-6, rbx-1, ZK287.7, mis-12, gly-9, pir-2, F19B6.1, idh-1, snf-7, lin-7, Y54G11A.17, elof-1, egg-5,
thoc-3, spd-2, nos-3, Y53C12B.1, F32H2.10, mau-2, F37F2.2, crn-1, rpn-3, hsp-110, lsm-5, mcm-3, nssp-71, rpl-37.1, ostb-1, atg-3, Y55F3AM.9, spd-1, Y34D9A.3, cup-14, ndub-8, sur-2, hinf-1, Y54G11A.9, ahcy-1,
isp-1, islo-1, F31E3.6, vha-16, sas-4, Y17D7B.4, F10E9.11, F10E9.10, sna-2, rnp-6, rde-10, cnk-1, T13F2.6, vdac-1, pqn-53, R05G6.5, vha-8, ins-13, C17H12.2, sdz-19, plp-1, gap-3, Y75B8A.7, F45E4.6, usp-39,
nep-18, F55C5.17, ntl-11, pole-1, hsp-90, C47E8.4, C47E8.11, sucl-2, kup-1, pold-1, unc-45, fust-1, ubc-9, F29B9.7, F29B9.5, hil-3, thoc-7, tbc-3, rpl-29, hsp-1, B0513.4, sqv-4, rpn-11, K07D4.2, F01F1.3,
F01F1.15, F01F1.11, umps-1, egl-30, eef-1B.2, cpt-2, C53H9.4, C08F8.9, pcaf-1, ints-8, kars-1, his-56, his-55, his-46, his-45, ect-2, R06C1.4, rpl-38, his-18, his-17, frpr-13, chd-1, cmt-1, ndua-5, patr-1
